Organism: Caenorhabditis elegans
Source: WormBase phenotype annotations

Genes whose perturbation gives this phenotype (7):
- egl-8 (1-phosphatidylinositol 4,5-bisphosphate phosphodiesterase;1-phosphatidylinositol 4,5-bisphosphate phosphodiesterase beta egl-8;Phosphoinositide phospholipase C): (RNAi) WBPaper00026831
- elo-2 (Long chain fatty acid elongase 2): (RNAi) WBPaper00005728
- flr-1 (amiloride-sensitive sodium channel family protein): (allele) WBPaper00002315
- flr-3: (allele) WBPaper00002315
- flr-4 (Serine/threonine-protein kinase flr-4): (allele) WBPaper00002315
- pbo-4 (Na(+)/H(+) exchanger protein 7): (allele) WBPaper00031426
- pbo-5 (Proton-gated ion channel subunit pbo-5): (allele) WBPaper00031426; (allele) WB:WBVar00242538; (allele) WB:WBVar00242539

Phenotype: posterior body wall contraction defective
Animals lack or exhibit defects in the posterior body muscle contractions during the defecation cycle.
Identifier: WBPhenotype:0001641
Parent terms: is a posterior body wall contraction defecation cycle variant
